Organism: Mus musculus
Source: miEAA, miRTarBase mature

microRNAs (1):
mmu-miR-15a-5p

microRNA set: Crebl2
